Okazaki fragment processing involved in mitotic DNA replication
Candida dubliniensis CD36, Gene Ontology annotations

Any DNA replication, Okazaki fragment processing that is involved in mitotic cell cycle DNA replication.

Identifier: GO:1903461
Synonyms: DNA replication, Okazaki fragment processing involved in DNA replication involved in S phase involved in mitotic cell cycle; DNA replication, Okazaki fragment processing involved in DNA replication involved in S-phase involved in mitotic cell cycle; DNA replication, Okazaki fragment processing involved in mitotic nuclear cell cycle DNA replication
Parent terms: is a DNA replication, Okazaki fragment processing; is a mitotic cell cycle process; part of mitotic DNA replication
Aspect: biological process
Evidence codes: IEA electronic annotation

Genes annotated directly (3):
- CD36_06220 (chromatin-binding protein): acts upstream of or within, IEA
- CD36_80760 (DNA ligase (ATP)): acts upstream of or within, IEA
- DNA2 (bifunctional ATP-dependent DNA helicase/ssDNA endodeoxyribonuclease): acts upstream of or within, IEA
